# Hyper-IgM syndrome type 2 ORPHA:101089

Organism: Homo sapiens
Source: Enrichr library Orphanet Augmented 2021
Set type: genes associated with a disease
Resource: http://www.orphadata.org/

Genes (101):
- TBC1D27P (TBC1 domain family member 27, pseudogene)
- BNIP3P28 (BCL2 interacting protein 3 pseudogene 28)
- TMEM78 (transmembrane protein 78)
- CYSLTR1 (cysteinyl leukotriene receptor 1)
- ATP5MGL (ATP synthase membrane subunit g like)
- OR7E94P (olfactory receptor family 7 subfamily E member 94 pseudogene)
- KLLN (killin, p53 regulated DNA replication inhibitor)
- PLA2G2C (phospholipase A2 group IIC)
- REL (REL proto-oncogene, NF-kB subunit)
- CEACAM22P (CEA cell adhesion molecule 22, pseudogene)
- VENTXP4 (VENT homeobox pseudogene 4)
- PCDHB1 (protocadherin beta 1)
- MAS1 (MAS1 proto-oncogene, G protein-coupled receptor)
- SLFN12L (schlafen family member 12 like)
- RRN3P3 (RRN3 pseudogene 3)
- CA5A (carbonic anhydrase 5A)
- KCNA7 (potassium voltage-gated channel subfamily A member 7)
- AC110926
- SPIB (Spi-B transcription factor)
- RPS2P45 (ribosomal protein S2 pseudogene 45)
- HMGB1P39 (high mobility group box 1 pseudogene 39)
- IKZF3 (IKAROS family zinc finger 3)
- TLR10 (toll like receptor 10)
- C2orf92 (chromosome 2 open reading frame 92)
- SLC14A2 (solute carrier family 14 member 2)
- TNFRSF9 (TNF receptor superfamily member 9)
- CCR4 (C-C motif chemokine receptor 4)
- IL40 (interleukin 40)
- EIF3EP2 (EIF3E pseudogene 2)
- TRIM72 (tripartite motif containing 72)
- CLEC17A (C-type lectin domain containing 17A)
- SAG (S-antigen visual arrestin)
- ADGRD2 (adhesion G protein-coupled receptor D2)
- AP003068
- ADAM29 (ADAM metallopeptidase domain 29)
- SNX29P2 (sorting nexin 29 pseudogene 2)
- IL21R (interleukin 21 receptor)
- TNFRSF13C (TNF receptor superfamily member 13C)
- IDO2 (indoleamine 2,3-dioxygenase 2)
- RHD (Rh blood group D antigen)
- AL049794
- FFAR1 (free fatty acid receptor 1)
- CRX (cone-rod homeobox)
- CCL22 (C-C motif chemokine ligand 22)
- IL10 (interleukin 10)
- AC083899
- LRRC69 (leucine rich repeat containing 69)
- CCNB3P1 (cyclin B3 pseudogene 1)
- ZNF556 (zinc finger protein 556)
- SLC25A45 (solute carrier family 25 member 45)
- CCDC200 (coiled-coil domain containing 200)
- GDPGP1 (GDP-D-glucose phosphorylase 1)
- GPR82 (G protein-coupled receptor 82)
- AC111200
- CNR2 (cannabinoid receptor 2)
- NOTO (notochord homeobox)
- CIBAR1P2 (CIBAR1 pseudogene 2)
- OLA1P2 (OLA1 pseudogene 2)
- TCF23 (transcription factor 23)
- OR7D2 (olfactory receptor family 7 subfamily D member 2)
- RHOH (ras homolog family member H)
- PAX5 (paired box 5)
- POU2AF1 (POU class 2 homeobox associating factor 1)
- RBM22P2 (RNA binding motif protein 22 pseudogene 2)
- PPIAL4G (peptidylprolyl isomerase A like 4G)
- NPFFR1 (neuropeptide FF receptor 1)
- ZNF716 (zinc finger protein 716)
- HNRNPA1P54 (heterogeneous nuclear ribonucleoprotein A1 pseudogene 54)
- IZUMO2 (IZUMO family member 2)
- SLC19A4P (solute carrier family 19 member 4, pseudogene)
- MTND4P30 (MT-ND4 pseudogene 30)
- NIBAN3 (niban apoptosis regulator 3)
- SCIMP (SLP adaptor and CSK interacting membrane protein)
- AMD1P4 (adenosylmethionine decarboxylase 1 pseudogene 4)
- AC156455
- CFAP97D1 (CFAP97 domain containing 1)
- YWHAQP5 (YWHAQ pseudogene 5)
- RILPL2 (Rab interacting lysosomal protein like 2)
- AC016712
- MARCKSL1P2 (MARCKS like 1 pseudogene 2)
- AC073065
- ZC3H12D (zinc finger CCCH-type containing 12D)
- MDS2 (myelodysplastic syndrome 2 translocation associated)
- SLC36A3 (solute carrier family 36 member 3)
- IL12RB1 (interleukin 12 receptor subunit beta 1)
- PGBD4 (piggyBac transposable element derived 4)
- KCNG4 (potassium voltage-gated channel modifier subfamily G member 4)
- FCRL2 (Fc receptor like 2)
- SPN (sialophorin)
- CLNK (cytokine dependent hematopoietic cell linker)
- ZIM3 (zinc finger imprinted 3)
- SHOX (SHOX homeobox)
- CD226 (CD226 molecule)
- AICDA (activation induced cytidine deaminase)
- NUGGC (nuclear GTPase, germinal center associated)
- PARP15 (poly(ADP-ribose) polymerase family member 15)
- FBXO48 (F-box protein 48)
- LY9 (lymphocyte antigen 9)
- MTHFD2P1 (methylenetetrahydrofolate dehydrogenase (NADP+ dependent) 2, methenyltetrahydrofolate cyclohydrolase pseudogene 1)
- MRPS17P1 (mitochondrial ribosomal protein S17 pseudogene 1)
- KIR3DX1 (killer cell immunoglobulin like receptor, three Ig domains X1 (pseudogene))
